Organism: Homo sapiens
Source: Gene Ontology annotations
Aspect: biological process
Evidence codes: IBA biological aspect of ancestor; IEA electronic annotation; ISS sequence or structural similarity

Genes annotated directly (2):
- MTUS1 (microtubule associated scaffold protein 1): involved in, IBA
- PTK2B (protein tyrosine kinase 2 beta): involved in, ISS; IEA

Further genes annotated to more specific terms (24):
- AKIRIN1 (akirin 1)
- C3AR1 (complement C3a receptor 1)
- C5 (complement C5)
- C5AR1 (complement C5a receptor 1)
- CCL2 (C-C motif chemokine ligand 2)
- CCL5 (C-C motif chemokine ligand 5)
- CMKLR1 (chemerin chemokine-like receptor 1)
- CSF1 (colony stimulating factor 1)
- CSF1R (colony stimulating factor 1 receptor)
- CXCL17 (C-X-C motif chemokine ligand 17)
- DDT (D-dopachrome tautomerase)
- IL34 (interleukin 34)
- MAPK1 (mitogen-activated protein kinase 1)
- MAPK3 (mitogen-activated protein kinase 3)
- MDK (midkine)
- MIF
- MSTN (myostatin)
- PTK2 (protein tyrosine kinase 2)
- RARRES2 (retinoic acid receptor responder 2)
- SLAMF8 (SLAM family member 8)
- STAP1 (signal transducing adaptor family member 1)
- THBS1 (thrombospondin 1)
- TNFSF18 (TNF superfamily member 18)
- TRPV4 (transient receptor potential cation channel subfamily V member 4)

GO term: regulation of macrophage chemotaxis
Any process that modulates the rate, frequency or extent of macrophage chemotaxis. Macrophage chemotaxis is the movement of a macrophage in response to an external stimulus.
Identifier: GO:0010758
Parent terms: is a regulation of leukocyte chemotaxis; is a regulation of macrophage migration
Regulates: regulates macrophage chemotaxis
Child terms with annotated genes: positive regulation of macrophage chemotaxis (19); negative regulation of macrophage chemotaxis (5)
